Relations of Homo sapiens BAMBI in MSigDB transcription factor motif sets, through Pathway Commons

BAMBI has its expression controlled by ALX1; ATP12A; CDC5L; FOXA1; FOXA2; FOXC1; FOXD3; FOXF2; FOXJ1; FOXJ2; FOXL1; FOXO4; HAND1; HLF; HOXA4; LMO2; MEF2A; NR1H4; ONECUT1; PITX2; POU2F1; POU3F2; SMAD3; SOX9; SP1.
BAMBI has its expression controlled by SRY; TRAF4; VSX1; YY1.